GO term: BAT3 complex
Species: Xenopus tropicalis
Database: Gene Ontology annotations
Description: A protein complex found in mammals that transfers tail-anchored (TA) proteins from SGTA to GET3 (ASNA1/TRC4) for targeting to the endoplasmic reticulum membrane. Also chaperones polypeptides from the endoplasmic reticulum retrotranslocation machinery to the proteasome, maintaining the solubility of substrates to improve ER-associated protein degradation (ERAD). Consists of BAG6 (BAT3) and its cofactors GET4 (TRC35) and UBL4A.
Identifier: GO:0071818
Synonyms: Bag6 complex; BAG6-UBL4A-TRC35 complex
Parent terms: is a ER membrane insertion complex
Aspect: cellular component
Evidence codes: IBA biological aspect of ancestor; ISS sequence or structural similarity

Genes annotated directly (3):
- bag6 (BAG cochaperone 6): part of, IBA
- get4 (golgi to ER traffic protein 4): part of, ISS; IBA
- ubl4a (ubiquitin like 4A): part of, ISS; IBA
